Transcription factor: ZNF473 (zinc finger protein 473)
Species: Homo sapiens
Database: ChEA3 tissue library, lymphatic
Content: genes co-expressed with the factor in samples of this tissue

Co-expressed genes (300):
CTD-2651B20.5 CTD-2583A14.10 EIF2S3B SLC16A5 RP11-435F17.1 AC018755.16 NRADDP HSPA1L MBOAT4 PMS2P11 CTD-2192J16.24 FOXH1 ASZ1 RP3-514P16.1 FBXW4P1 CDNF KCNJ5-AS1 SPRY3 LRRC4 GAPDHP1 ARMC3 RP11-680E19.1 RP11-428G5.4 SLC25A41 DMRTC1
IGHV3-52 ZNF101P2 HSFX1 NBPF17P RP11-347H15.2 PTGES3P3 CNN3P1 IGHV3OR16-12 XXBAC-B562F10.12 U91328.2 AP000721.4 SLC25A6P6 ZNF736P8Y RP11-510I21.1 TRAF6P1 RP5-935K16.2 FOXRED2 NCAPD2P1 RP11-215G15.4 PABPC1P10 CXorf58 CHRNE RP11-51L5.7 AC020983.5 TMPRSS12
HNRNPA1P12 AC012066.1 RP11-340I6.6 RP4-791C19.1 KCNJ14 RP11-314A15.2 RP11-466F5.9 DMRTC1B RNF5P1 RP11-791G16.2 GOLGA8S AC019070.1 CILK1 AC007041.2 AC016716.1 RPS7P14 RP11-729L2.2 RP5-994D16.12 UFSP1 SRRD CH507-42P11.1 AC008268.2 TRMT10A DDX10P2 RP1-303A1.1
IGHV4-28 JPH4 FBXO45 AMBRA1 RNF39 RP11-1348G14.1 TBL1X EFCAB10 PCARE TAS2R64P UBE2L5 CDC20P1 RPL12P8 PCDH20 DNAAF6 JMJD7 DMBT1L1 IL5RA RP11-134E15.2 CTB-52I2.4 RP11-196G11.1 PIK3R4 ZNF564 SERBP1P5 XPR1
STMND1 FAM209A RIMKLA AMIGO3 RP11-463D19.2 RP5-994D16.11 CTB-134H23.2 IGHV3-72 CIMAP1A IGHV4-59 RP5-1028K7.3 CHMP4C MUC20P1 AFG1L PIPSL RPS10P3 PHOSPHO2 RPL23AP82 EXTL1 ZNF280B N4BP1 ZNF134 SPATA20P1 MSNP1 CCDC38
NRL RPS11P6 GAPDHP68 AC233755.1 GRK4 AP3B2 TEFM GRAMD4P3 TUBB1 ZSCAN12 IGHV1-58 HUNK IGHVII-20-3 WDR44 YTHDF1 VPS26C CHGB LTB4R2 FAM86B1 CLASP1 SOCS7 CTD-2207O23.3 FAM27E3 IGKV3D-15 ZNF487
NPR2 RP11-210K20.6 LURAP1 MTCO3P22 ABHD5 KRT42P CH17-60O17.5 SFMBT1 DUSP18 RHCE TBC1D25 TRIM23 RNF114 BEND3 NOL8 LRRC37A15P BNIP3P1 SRP68 CLOCK ZDHHC2 IDE CCL28 ZNF41 FXYD7 BRPF3
NEK5 ZNF300 ZBTB34 AL023806.1 DUSP11 CCDC81 GSG1 TAFA2 ZNF229 PIK3CA RP11-231C18.3 FUNDC1 JKAMP CA14 SV2C GPR88 KCNH3 ITCH PRICKLE3 GPR173 PHF20 SIRT5 POGK G3BP2 CYP2W1
GPX1P1 MIEF1 KPNA1 SPMIP4 TSEN2 RCOR3 SPATA24 GEMIN4 RPL21P122 PSME4 FBXO34 CACUL1 ABCF3 LINS1 TAB2 ZNF321P AP002962.1 DRC3 ARSG TCF20 SGPP2 SLC2A3P1 ITGA2B GPATCH1 TOMM70
HMGXB4 GZF1 CEP97 TMEM63C PLAGL2 ZNF610 TRIML2 C17orf107 EPHB3 CHP2 TICRR B4GALT1 DUOX2 ZNF844 UGT2A1 RAP2B IL1RAP TMEM41A MTMR12 HK2 ZNF641 HASPIN SENP1 ATR KIAA1958
TMEM108 VN1R1 TMEM39A RPS6KB1 MYCBPAP C4orf46 DZANK1 GALNT3 ZNF324 EIF4E3 SLC22A23 RP5-828K20.1 CTD-2010I16.1 SLC35E2A KLK1 ZC3H11D CCL3L3 CHRNA7 PIP4P1 VN1R83P ETV3 SLX4IP ARSB SPDYA PDF
ZSCAN26 USP37 HMGN2P15 ZNF77 SUSD5 GNA13 HOMER1 ZNF551 PPP1R42 LGALS14 PIGA ZNF625 ZNF184 ACD PHTF1 CTNND2 CDC42SE2 RPRD2 TADA2B CALML4 AC009060.2 PLAG1 ZNF585B METTL18 PALS1
